Organism: Rattus norvegicus
Source: miEAA, miRWalk GO mature

microRNAs (1):
rno-miR-1-3p

microRNA set: GO0009268 response to ph
